Organism: Caenorhabditis elegans
Source: Gene Ontology annotations
Aspect: biological process
Evidence codes: IMP mutant phenotype

Genes annotated directly (11):
- atg-16.2 (Autophagic-related protein 16.2): involved in, IMP PMID:28285998
- atg-18 (Autophagy-related protein 18): involved in, IMP PMID:28285998
- bec-1 (Beclin homolog): involved in, IMP PMID:28285998
- cul-2 (Cullin-2): involved in, IMP PMID:15215209
- gld-3 (Defective in germ line development protein 3): involved in, IMP PMID:12431376
- lag-1 (Suppressor of hairless protein homolog): involved in, IMP PMID:1769331
- let-858 (Pre-mRNA-splicing factor CWC22 homolog): involved in, IMP PMID:9136012
- mes-2 (Histone-lysine N-methyltransferase mes-2): involved in, IMP PMID:1783292
- pgl-1 (Guanyl-specific ribonuclease pgl-1): involved in, IMP PMID:9741628
- prg-1 (Piwi-like protein 1): involved in, IMP PMID:18571452; IMP PMID:9851978
- uri-1 (Unconventional prefoldin RPB5 interactor): involved in, IMP PMID:16436622

GO term: germ-line stem cell division
The self-renewing division of a germline stem cell to produce a daughter stem cell and a daughter germ cell, which will divide to form the gametes.
Identifier: GO:0042078
Synonyms: germ-line stem cell renewal
Parent terms: is a stem cell division; part of germ cell development
